DLL4 (Homo sapiens): relations recorded in MSigDB transcription factor motif sets

DLL4 has its expression controlled by AHR; ALX1; AR; CDC5L; EBF2; EGR1; EGR2; EGR3; ETS2; FOXN1; GATA4; GCM1; HIF1A; IRF7; LEF1; LHX3; MAX; MAZ; MEF2A; MEIS1; MYC; MYOD1; MYOG; NHLH1; NR3C1.
DLL4 has its expression controlled by PAX4; PITX2; REPIN1; RREB1; SP1; STAT5A; STAT5B; TAL1; TCF3; TCF4; TFAP2A; TFAP2C; TFAP4; TFCP2; TFDP1; TRAF4; VSX1; ZBTB14; ZEB1; ZHX2; ZIC1; ZIC2; ZIC3.